Disease: Crouzon syndrome-acanthosis nigricans syndrome
Species: Homo sapiens
Database: GenCC gene-disease validity submissions
Identifier: MONDO:0012833

Genes (1):
- FGFR3 (fibroblast growth factor receptor 3): definitive (autosomal dominant, Ambry Genetics); definitive (autosomal dominant, ClinGen) PMID:7493034 PMID:8880573; strong (autosomal dominant, Genomics England PanelApp); strong (autosomal dominant, Labcorp Genetics (formerly Invitae)) PMID:7493034 PMID:8880573; 3 more
